# NEUROG2 (neurogenin 2)

Organism: Homo sapiens
Source: ChEA3 tissue library, all tissues
Content: genes co-expressed with the factor in samples of this tissue

Co-expressed genes (300):
PAMR1, PDE5A, INSYN2B, ATOH8, MFAP4, PGA5, SEPTIN11, CCN4, MTRNR2L4, LRRC17, TCF21, RELL1, EYA4, RNF112, SCN7A, TSPAN9, IGFBPL1, TMEM158, PTK7, HECW2, HES6, MTRNR2L6, MSX1, PIGFP1, CLMP,
PDLIM4, ELAVL2, NHLH1, DMRTA2, CSRP2, LMX1A, PXDN, TCF12, EMILIN1, EOMES, TAC3, ARSJ, MAMDC2, ELAVL4, EPHB2, PCOLCE, TMTC1, INSM1, GLCE, TNFRSF19, PCBP4, GTF2IP1, COL10A1, MYO1B, TSPAN11,
CRYBG3, GUCY2F, P3H1, CBFA2T2, NFATC4, RP11-326C3.16, KIF13A, MAP6, SSBP3, RPL23AP97, SOBP, KALRN, DRP2, LPAR1, EBAG9P1, LBH, POU3F3, ZEB1, FOXF1, PRSS12, AFAP1, RASL11B, FZD1, SEPTIN3, PRDM8,
COL13A1, WNT5A, TRIM45, MTRNR2L8, TMEM200C, EFS, ST8SIA2, PELI2, STXBP6, OSBPL3, FJX1, SEMA5B, ZCCHC24, ZSCAN18, MIB1, TCF4, LZTS1, PROCA1, RCOR2, NAV1, FHP1, NBEAL1, DRAXIN, UBE2E3, BASP1,
TSHZ3, LHX2, ZFTA, KLHDC8A, ZNF302, RPL6, ZNF106, ZBTB18, RPL37A, ANXA6, GALNT5, MAP1B, PHF21B, ZNF462, FAM149B1, MYH10, TWSG1, HSPA12A, PTPN21, AGAP1, EN2, DBN1, LRCH2, CACNA2D1, TMEM163,
SMAD5, PRICKLE2, PLLP, SRRM4, COL5A2, NICOL1, FAM131C, L3MBTL3, ROBO1, FAT4, TSPAN5, TBX5, MYCL, MEX3B, MARCKSL1, LEMD1, MPP3, MEX3A, ANKS1A, GPM6A, TFDP2, CTB-75G16.1, ENC1, MCC, GLT8D2,
MID1, EBF3, GSK3B, RPL9, KCTD12, C14orf132, TUBA1A, NEO1, ZNF197, MAN2A1, ACLY, RP11-462D18.2, ADAMTS7, PROCR, RPAIN, ANTXR2, SH3PXD2A, DOK5, GTF3C1, SNCAIP, INAFM1, SOX4, ARHGAP28, ALDH1L2, ST18,
RTL8C, DPYSL4, RBFOX2, CHCHD3, ECM1, TP53I3, EVA1B, SPATS2L, PTPRO, RP3-403A15.5, DPYSL3, RPL11, DOK6, FRMD6, GPC2, ZFHX4, PIPSL, TEAD1, TSLP, C1orf198, DDR2, TGFBI, POLR2KP1, DYNC1I2, EBF2,
DCC, APCDD1, PTPRG, MVK, EFEMP2, PARVA, TENM4, ZMAT3, RPL37, ZNF48, TOX3, RP11-759L5.2, CCDC181, CKAP4, TM6SF2, MAP2, MSANTD3-TMEFF1, NMNAT2, GDAP1L1, KIAA0408, APBA2, RPS27L, MICAL1, FAM229B, UNCX,
SOX1, CAMSAP1, NEDD4L, TBC1D2B, CHAT, CNIH2, NME6, RP11-446E24.4, PCDH18, SLC16A2, ZNF764, STMN1, TMEM132C, LRRIQ1, NEUROD4, RNF150, PRKG1, SRSF12, CDK2AP1, TAGLN3, FGD4, MAP4K5, CNPY1, AFDN, POU3F4,
KLHL35, ZNF428, ACTA2, FOXA2, FIMP1, POU3F2, ANKS1B, PDZRN3, ZNF618, GRIK2, CCNG2, CHN2, RP11-125H8.1, SCRN1, ID1, DIPK2A, H3-3A, ELFN1, ACTG1P20, RSF1, GPR161, HNRNPRP1, DSEL, TXNL4A, TCAF1,
STON1, RUFY3, DRD2, TAFA5, DAB1, RTN3P1, RP5-878I13.1, SPAG9, FZD8, MN1, RP11-241J12.3, GMFB, COL8A1, KIF1B, TMTC4, SHH, TUBB3, JPT1, GRK4, RPS29, FNDC5, MAGI1, TTLL7, CHD7, STOX2
